SALL3 (spalt like transcription factor 3) (part 2 of 2)
Homo sapiens, GTRD 20.06

Method: at least one ChIP-seq meta-cluster of the factor in the promoter, -1000 to +100 bp from the transcription start site

Bound genes, continued:
ZNF532, ZSCAN26, JSRP1, ENSG00000225216, TRPV3, PAWRP1, ASAP3, DNAH2, MIR212, ID2, LINC01315, SYNJ2, HELQ, ENSG00000260778, THSD1, DDAH1, CIZ1, CARMIL1, INTS12, GET4, ANKRD17-DT, CYP51A1-AS1, CCNI2, ATXN7L3B, TRAPPC6A,
CCT6P3, RASGRP1, A2M-AS1, CCDC124, LRP2, PPP3R1, KMT5C, GRIN2A, RPP25, DGLUCY, ENSG00000163602, GNG4, SCRIB, TIMP1, TLCD2, SND1, SYNGR3, MIR5689HG, SCYL3, PGAP3, FADD, DLL1, MAGI1, ENSG00000226767, ENSG00000273674,
TRBJ2-5, POMC, CAPN14, TGFB1I1, PDXDC2P-NPIPB14P, ANKRD33B, G3BP1, UBXN2A, CCDC112, ENSG00000258197, SPINDOC, DRAM1, SERTAD3, ENSG00000262583, APIP, UBE2D3, EZH2, TMC6, AP3M2, SMOC1, CD8B2, TXNL4B, KRT23, ENSG00000236200, STOX2,
CDK11B, VMP1, ENSG00000274874, ENSG00000176700, HMGB1, ENSG00000261485, FAM169A, LRRTM3, TMBIM6, ENSG00000250448, BIRC6, CPSF4, AP001437.1, REPS1, CEACAM16-AS1, AGPAT3, NSD3, OSBPL3, COP1, CADM1, ENSG00000234336, SLC9A5, TBX18, NXN, NR2F1-AS1,
GSAP, TSPAN3, PARD6A, RNPEP, NPY5R, INPPL1, SPPL3, ENSG00000267475, LINC00472, TRPA1, LANCL2, NIBAN2, DNAJB14, MTMR2, ENSG00000221891, APOLD1, ENSG00000281010, RCL1, ENSG00000253079, LY6H, RUFY3, SPRED1, LINC00261, NFIB, SLAIN1,
ESPN, ADAM12, WHR1, RNF6, CASZ1, HSF1, METRNL, TBX21, ELAVL4, ZIC1, FLOT1, SBF2, KRT15, PRDM6, WDR6, TPCN1, IGHMBP2, DOCK4, ARHGEF1, PPP1R9A, SGK1, CEP78, CDPF1, ENSG00000271538, PALD1,
PCNT, AC022784.3, EIF3J-DT, AC010223.1, ANKK1, ENSG00000261553, MKRN2, LINC02739, TXNRD3, HSDL2, FNBP1L, VIM, UTP3, EPC1, PKD2, HEXA-AS1, RGL1, LPGAT1-AS1, TYW5, GPD2, SLBP, SESN1, ZNF574, BOP1, PAX2,
MIR125B1, LINC01012, MIR6879, ENPP1, TMEM131, NOG, AL138831.2, CHST11, JPH2, CCN1, ENSG00000269139, GALNT9, POLA1, FBXL18, LINC00240, RHOF, SERP1, CDC20, PTGDR, NHLRC1, ABCD4, PRRT2, RASAL1, APOBEC3G, DOK4,
PPM1A, ENSG00000259984, STXBP5-AS1, TRAPPC2L, HMOX1, PRMT1, ENSG00000273596, LPAR1, GNL3, KCNA2, PCOLCE, LMTK3, PDZD2, BEND4, POLR2M, LUCAT1, ZMYND8, ARMCX4, TUBG2, GOLGA7B, MEF2C, PNMA2, MBOAT2, ZFX-AS1, MAD2L1BP,
RBCK1, TESMIN, ENSG00000232412, DTYMK, DZIP3, ENSG00000280893, GMNC, NUCB2, LRRC9, ENSG00000245910, DHRS4, RN7SL356P, ZMIZ1, ATP1B1, KLF16, LOC107985579, ENSG00000183308, AC008572.1, HOXD13, FGFR2, CAAP1, BCOR, SLC1A2, GCC2-AS1, TRIM13,
PRAC2, BZW1-AS1, ACTG1, C19orf48P, FHOD1, AC008991.1, DGAT2, RRAGC, SNORD43, LMO3, ENSG00000148362, ITPR3, ANO7, GPX3, FOS, RDX, ALDH1A3, NEK8, NPHP3, ENSG00000280367, COL26A1, PLAC9P1, ZSCAN31, AL357078.1, OTULIN-DT,
BSG, LINC02987, FMNL3, ADPGK, CHD1L, TUT4, PROX1, CDH8, PTRH2, ENSG00000224555, RTTN, ENSG00000156273, ATIC, PCBP1-AS1, AL121820.2, C12orf42, CASP3, TRIP12, STX17, TCF3, AC079174.1, AC009126.1, AC024267.6, JMJD1C, GTF2I,
ERCC1, PTCH1, MFF, CIBAR1-DT, FEZF1-AS1, MAP3K8, CACNB2, SIDT2, FNTB, FAM20C, GBX1, AC104461.1, ALS2, AC079336.1, NCOA1, TBL1X, ENSG00000275646, ENSG00000185960, STIM1, TMEM105, PROX1-AS1, DZIP1L, DNMT1, ALG9, SEMA6D,
ARRDC2, SNUPN, ENSG00000206828, TBC1D5, NRXN1, NXPH1, PRDM16, KCNH1, GSPT1, PIK3CD, ZYG11A, ENSG00000205716, CEROX1, MEIS1-AS2, SGO2, LOC105374943, DCDC2, ACSS1, TLX2, PLXNA4, PPARG, POLDIP2, IMPG1, ANKS6, PUM3,
OTOP3, ENSG00000236519, LNC-LBCS, ADM2, GCOM1, PTGER4, KHDRBS3, SMAD3, TBC1D9, PPP1R3G, NXPH3, ATP5PF, AC084706.1, RBM27-POU4F3, SIAE, DYRK3, ARMCX2, B4GALNT1, AL354811.1, PHF19, POLR2J4, MISO1, ENSG00000273571, BAG5, ENSG00000280530,
PFN3, LIN28B-AS1, BZW2, ENSG00000251209, MAPK10, DSTN, HSPG2, AL160411.1, CBFB, SLC38A4-AS1, POP1, ENSG00000235043, SERPING1, ENSG00000265794, LINC02461, TEAD1, CRAT, PLEKHG5, MIR124-3, NCAM2, STK36, HSD11B2, SIL1, ZMIZ1-AS1, RN7SKP199,
AC005696.1, PYCARD, KCNJ10, FRAS1, ANKRD13A, LEF1-AS1, ENSG00000215878, TPST1, BCAR3, TMEM132D, PACSIN1, EEF2K, LIN28B, FASTKD3, CBX3, GJA3, SPATA3-AS1, ENSG00000279956, ARPC2, FAT1, AL020996.1, ENSG00000261459, ENSG00000278822, FOXP1, SSH1,
RNF8, UST, ENSG00000279237, RPL30, GRIP1, AJM1, PTOV1, TEPSIN, CYSRT1, STC2, THBD, SNX1, PPP1CA, CDC42BPG, SHE, TMEM33, AP000892.1, RNU4ATAC, MORN2, SETD9, RIC3, YWHAQ, PDGFRB, STARD10, GTF2F1,
NR2F6, PI16, MIR153-1, GADL1, SOX9-AS1, ENSG00000231529, MIR124-2HG, TFAP2E, MYH10, TUB, PM20D2, BRD9, QKI, PELP1-DT, UBE2E3, TRIM41, STAT4-AS1, FBXO17, GCFC2, LINC00690, SLC7A11-AS1, ENSG00000276048, TSC22D1, CAMKK2, GTF3C5,
ARF3, LINC02506, HECTD2, PHACTR2, AHNAK, WDR17, RHBDD1, SLC9A8, NFIX, ENSG00000253348, ONECUT2, CNP, AC138932.2, CCNG2, FBXL17, PCMTD2, ZNF805, F8, POLR3B, ZBTB34, AC005692.2, ENSG00000226864, FNTA, AVEN, LINC01876,
PDCD2, PPAT, ITGB3BP, ITGA5, COX11, TNS1, ZPBP2, SLC9A7, GHR, ITPRID2, IPO5, PAPSS2, OPRK1, PRAG1, ADRA1A, WDCP, SKOR2, ZNF507, NKIRAS2, ENSG00000251396, ENSG00000164616, MAST4, PTPRG, LIMCH1, OSGIN2,
ZNF467, EEF2KMT, POLR3C, RPS18P13, HYOU1, ANXA5, DNAJA4-DT, TMSB10, HTR1B, CDC123, MIR4519, ENSG00000158169, MIDEAS, PAN3, ATP5F1D, MAP2K5, PARP12, DPY19L2P1, NEK9, CITED2, RSRC1, PLSCR4, CTNNA1, SLC44A3-AS1, ZNF594,
ENSG00000258924, AC011455.1, TRIM36, OXGR1, PBX1, PPP1R3B, RSPO2, USP7, TCN2, IGF2BP2, NRGN, SORBS2, OCEL1, KLF10, RNU7-35P, MIR4740, ENSG00000253582, SNRPF-DT, PIK3C2A, JAKMIP3, LRFN2, ZNF236, EHMT1, DEK, ENSG00000267140,
YAF2, ZNF362, VPS54, CYTH4, MIR5694, HOXB-AS3, SLC25A36, DCAF7, PRR12, ENSG00000279673, AC104472.1, MCPH1, WHRN, ADAMTS16-DT, ENSG00000223745, TMEM255B, HIF3A, MYCL, PRXL2A, DPYSL5, BEND3, RNF220, BDP1, SRR, SLITRK1,
LOC124900275, ART5, TMED9, ISY1, ENSG00000261029, LOC101928796, PURA, MYZAP, AP4E1, PIWIL4-AS1, ZNF516, LINC02920, RNF217-AS1, SLC30A1, ST18, AL138885.2, EIF4G3, ENSG00000280331, CRACD, DNAJC6, FBF1, FKBP8, OGDH, ENSG00000283563, GRSF1,
SYNC, SNTG2-AS1, ENSG00000283251, APBB2, CAPRIN1, SLC35D2, TET2, DGAT2-DT, PCED1A, AL391069.3, RFFL, MICA, POLG, FSTL3, ZNF593, AGK-DT, MEF2C-AS2, ENSG00000225234, GABPB2, RABGAP1L, NOP16, ENSG00000269961, ACTR3, ADGRB3, SAT1,
OAZ3, PDS5B, TRPM4, GAR1-DT, IFT46, PIAS2, MORN4, NRP2, BLACE, BMP4, C17orf67, KANSL3, LOX, IL10RA, GLRA1, AKIRIN2, WIZ, XIST, MIR345, ENSG00000279029, ABCC13, ASL, DUT-AS1, LINC02352, SRD5A3,
FOXD1, CNIH3, USP20, ENSG00000232046, ENSG00000282527, LRP1B, ILK, PCNX1, RECQL, ANO6, CCDC33, GNA12, AC084809.1, WASF2, SMAD5, ENSG00000277867, TRAPPC10, TTI1, DOCK2, WWC3, LRFN4, RICTOR, SYT4, ENSG00000232912, LIMD2,
SNORA7A, CASTOR3P, CREBBP, ENSG00000257126, FAM120C, EPHA5, LOC101927993, THSD7A, ARHGEF37, AC009061.1, ENSG00000253991, MIR1915, LHX6, TMBIM1, NEBL, TMA16, STIP1, RAD23B, ENSG00000272078, CHD2, POLR2J3-UPK3BL2, PSMG4, XKR4-AS1, AC009148.1, STIM2,
SYPL2, ENSG00000258017, BRPF1, RECK, RYR3-DT, GPRIN1, ACAA1, MIR766, CCDC136, KANK2, MAF, HMGA1, ENSG00000260443, PTCHD4, TRABD2B, RNF157, COL18A1, AKAP13, SEPTIN7-DT, PCDH10-DT, ACP1, NKAIN1, BRAP, NAAA, PTPN21,
MTA3, NEK4, AASDH, ENSG00000261487, JPH4, PRICKLE1, H2AC11, MEF2A, SLC61A1, PGRMC2, BFSP1, PPP4R1, ENSG00000233723, LMF1, RBM25, PTCH2, SLC38A1, TENM2, ENSG00000276412, SUGT1P3, SLC4A4, TRIM8, ENSG00000224637, NEDD8, CMTM5,
FLT1, GDI2, SLC32A1, XIAP, ATG16L1, EVI5, TRAF4, SLC36A1, ENSG00000270446, KCNJ5, ENSG00000271888, HS1BP3, SLC5A3, KIF26A, ENSG00000179899, ACBD5, PDCD6IPP2, DHX36, PI4KB, ENSG00000231643, LINC02205, PTPRU, ITPKC, ZNF333, PTPN13,
KDM3A, AXL, VDAC3, PDZD7, MANBAL, TIGD1, AC034154.1, ENSG00000227001, RPS4X, PIGU, LINC02018, AP3B2, FBLN5, YAE1-DT, GPRASP3, SLC29A3, ENSG00000234685, PPP3CA, DUBR, OAZ1, ENSG00000228285, ZNF496, PAFAH2, HOXC6, ENSG00000236612,
RAPGEF6, ENSG00000256500, SPATA1, LINC01409, ITGB1-DT, COL9A3, LDLRAD3, RPS28, ATP2A1-AS1, ENSG00000277553, AP001453.1, PRKAG2, RPS7P3, ENAH, BANF1, ACAD8, MIR203A, SLC25A35, MIR648, TNFRSF10C, LOC124900346, AZI2, NTAN1, MKI67, EIF4EBP2,
RGS19, SLC7A5, ENSG00000227604, ITGB2, ANKLE2, NID1, DCLK3, CCDC85C, DNAAF8, AMER3, CDK4, SALL4, ITGA9-AS1, HOTAIRM1, CHST15, DST, NFU1, SRSF10, AC004895.1, TRAF3, PLEKHA7, GAD1, LMO4, ENSG00000228791, CELSR1,
MBL1P, RN7SL68P, TACC2, OTUD7B, ENSG00000250299, CBX2, PNRC1-DT, MNX1, ERMP1, DHX57, SCLY, LRRK2, ZIC4, DCTN1, ATXN7L3, PUS3, PCDHGB7, NALF2, BCAR1, MMRN2, CYS1, FAM149A, RPIA, SEL1L2, DEPP1,
ZBTB20, FUOM, WSCD2, TBC1D16, MPHOSPH10, ENSG00000225422, MLLT3, MTMR9, IRS2, PPFIA4, KLHDC2, WIPF1, LNCOC1, ABCE1, PAX9, AC073389.1, DENND2B, LRRCC1, FIZ1, LCK, RCOR2, CCER2, MED12L, RPL23AP26, POLR2I,
MKX, C15orf40, CLASP1, COMMD3-BMI1, FBXO27, ENSG00000249996, SPEG, LINC02872, CACNA1E, DPY19L2P4, TMEM63A, PRR5, RWDD3-DT, SHLD2, POLR1B, TSC22D3, MSRB3, CALN1, SHD, BOD1, TMEM203, MADD, CNTNAP5-DT, CNTNAP5, ATXN2-AS,
PDP1, P3H4, FGFR1OP2, ENSG00000248587, ENSG00000223508, NRBF2, RPL13, TDRD7, GAS2L3, B3GNT2, JMJD1C-AS1, TRIM24, LONRF3, PLEKHA8P1, AC016773.1, AC003986.2, CCT6A, OLFM3, PAX1, LOC124903750, CHRD, ENSG00000141858, CHD6, RNVU1-21, HS6ST3,
LOC401442, MIR124-2, MMP11, SLC35F3, PROM1, ABCG1, CRACR2A, ELMO1, OTP, Z82214.1, HOXA10, UBE3C, LOC100289230, CBLB, CDHR3, LMAN1, AL512604.3, ZNF629, ENSG00000272933, CHGB, DUOX2, CHAC1, GNAQ, POMGNT1, DDX19B,
IBA57, ENSG00000249085, RHOB, RABGAP1, PLXDC2, LAMP5-AS1, BNIP1, KRTAP10-12, TOB1-AS1, ECE1, TBX5-AS1, ENSG00000259943, CNKSR2, ZNF433, MT1F, GPR3, AC008763.1, NOSIP, GPR132, UBE2N, RGS9, METAP1D, VAMP5, RBM24, H2AC17,
AP000879.2, SLC66A3, TATDN3, DYNC1I1, TMPO, NR1D2, SYT15B, LINC00606, HPS1, AC007405.2, CALHM6, RRAGA, PBX4, SIGLEC15, SETBP1, HIF1A-AS3, GNPTG, FBXO42, DUOX1, PDGFD, HTR5A, GDNF, ZNF433-AS1, RIBC2, PHYHD1,
DGCR2, DSP, LRATD1, ZNF335, PIANP, PHB2, CNBP, VSIR, PRKCZ, PDLIM2, DNPEP, SUN2, PTGR3, OLFM2, RNA5SP21, PKN1, ILF3, RRP1, DUOXA2, MDGA2, MYO3A, REXO1, AGAP3, LIMS2, MTFP1,
KANSL1, TAB2, LIN28A, ENSG00000279369, EIF4H, ADAMTS16, SRGAP1, CAV1, ENSG00000260992, AC006058.3, ENSG00000258636, CERS4, WDR25, RNF217, SMIM43, ARL6IP4, ENSG00000283143, ENSG00000251322, CDH4, DXO, FOXN3, ENSG00000279799, KIAA0753, BLMH, RNVU1-2A,
PLEC, ARHGEF4, AC006449.2, WIF1, DGUOK-AS1, DYRK3-AS1, POLR3H, MIR4504, EIF2D, SPATA20, DRC10, SLC1A6, AL392046.1, ENSG00000247735, DPM3, OTUD6B-AS1, ELAVL1, HRK, WT1-AS, ZSCAN5A-AS1, TNPO3, CCDC92, ALKBH1, FADS2, UTP15,
CEP295, TCF24, FAM162B, ENSG00000237753, NOL10, AC130710.1, ANO2, PEX3, DIPK1A, AC026803.2, PRKCH, DIXDC1, ZBED6, AC099343.2, MT1IP, KRTAP13-3, COA8, AL136115.1, ANKRD16, VPS13B-DT, MRS2, ALKAL2, NELFCD, RERE, MRM3,
TICAM1, DYNLL1, TMBIM4, NSMCE4A, PIK3R3, ENSG00000230098, ZNF589, ADAMTS5, TCL1A, GSTCD, TMEM178A, CENPH, ZFAND3, HOXB2, FBXO28, PLEKHA8, AC009951.5, MTIF2, AC009812.1, SCNN1A, INHBA, RAP2B, AL138762.1, VIRMA-DT, CLN6,
SHC2, CA7, UBE2I, CAMSAP2, AC003965.2, ARX, ATF5, IRAG1-AS1, RNU6-1327P, TMC4, ENSG00000213204, KSR2, CCNB2, EVX1, GJD2-DT, FBXW7, MAP2K5-DT, CUX2, ARPP21, ROBO3, ATP2A2, SMAGP, LOXL3, SPCS3-AS1, AC103724.3,
MEIS1, GALNT17, TIMP4, WASHC2FP, ITGA4, FERMT1, BASP1-AS1, AC091849.2, USP46, ENSG00000257582, SLCO5A1, LINC01664, OLIG2, FGF14-IT1, VWCE, EOLA2-DT, GLT8D2, MAK16, NUP50-DT, RBFOX1, VPS37D, ARMCX3, LINC02798, SMCO4, ENSG00000229782,
SNX32, ZNF407, DCLRE1C, LINC03016, SACM1L, FAM234B, CFAP206, IKZF2, BOD1L1, SNX31, IL4R, H3P43, TPTEP1, RPL22, SLC38A2, SYT8, S1PR2, CDC73, CC2D1A, PPHLN1, SMC6, NALCN, MFGE8, NECTIN2, ARHGAP6,
SMC3, AC116021.1, ENSG00000169093, ENSG00000266441, RBM47, ERCC6L2, OR7E14P, RTN2, Z83851.1, ZNF57, STON1, ARL4C, SFRP5, HSPA12A, SLC24A1, PUS7, PNRC2, CNN1, WNT7A, RAI1, AURKAIP1, ATG9B, TMEM200B, GAS1, ENSG00000224418,
CYB5R3, TGIF1, RBM26-AS1, LOC101929270, PLAG1, ITGB8, GPR78, XK, BAZ2B, SAAL1, GNAO1, NEU4, GGA2, NINJ2-AS1, DPF1, ESX1, DRGX, RAVER2, PARP8, CYB5B, BAZ2A, AL049780.2, TNFRSF11B, SLIRP, PCBD2,
ENSG00000279334, GLRX5, GFM1, PPP1R3C, SLC1A2-AS2, RPS3A, SNHG10, UBE2E2-DT, RNF32-DT, SP8, C6orf58, BAIAP2, ENSG00000264668, IRX5, PIPOX, AC022613.2, PPP1R1A, ZBTB41, RPA3, CTHRC1, PAIP2, MIR559, ENSG00000267662, DBF4, WDR35-DT,
VPS51, PDE5A, CARNMT1, ECEL1P2, AC018926.2, PYCR1, ZIC5, PPP3CC, EP400, SRRM3, MAIP1, TMEM263, LINC-PINT, IL17RD, NXPH2, SMC1B, YWHAE, DPY19L4, EXOC1, TMEM222, ZFP14, PSTK, GVQW3, TTC7B, DPPA4,
MFSD6L, UBQLN1-AS1, MIR4281, CSNK1G1, GNAT2, USP11, ECI2, GARNL3, SNF8, LINC00467, IMPA1, HACE1, PEDS1, GJD2, STIM1-AS1, NR5A2, CTNND2, UCHL3, CD55, SLC36A4, CYRIB, ENSG00000273341, GPM6B, ENSG00000246560, SYNGR2,
ENSG00000272556, COL6A4P1, EPB41L2, DONSON, POLR2H, LOC100287539, AKAP7, UFSP1, ENSG00000215734, ACVR2B-AS1, MZT2B, TIGD5, HERC5, RALYL, SNX25, EED, ENSG00000250622, ARAP2, BEGAIN, PKP4-AS1, ACTN4, ENSG00000254554, NFIC, SNTG2, HLTF-AS1,
RPL27A, CCDC71L, ENSG00000258655, AL138966.2, DSG2, CLVS2, MXRA5, CD3G, PPEF1, RBM48, ABHD3, AL160291.1, TWSG1, PCDH9, NYAP1, BRINP3, LAMP1, RASGRP2, RNVU1-22, JUP, HDLBP, INTS3, ENSG00000279523, CDC42EP4, SEPTIN11,
MRPS33, SUGT1, NHSL3, CT62, MAP3K20, RASAL2-AS1, CAD, UBXN2B, EMD, LINC01551, AP003119.3, ENSG00000274605, AP001505.1, E2F7, NMD3, NOL4L, FAM114A1, GRAMD1B, CAPN13, GABRA4, GASK1A, ZNF385A, MAGOHB, AC134349.1, NANOS1,
AL691432.2, COG3, PROSER2, GKAP1, BEX3, NOP56, FUCA2, COPS7B, CDC50A, SAV1, SRGAP3, LINC00941, MOB1B, DRD1, DMRT1, ENSG00000184414, SLTM, MSI2, VSTM2A, TMEM145, RYK, ENSG00000280152, ENSG00000273249, PEX13, AC003685.1,
H2BC17, KNDC1, ENSG00000151067, SORBS3, COXFA4L3, SLC16A6, SLC25A26, MB21D2, PPP1R3F, TTLL7, CHKB, POU4F3, GPC1-AS1, ENSG00000280233, CRB3, ENSG00000271099, GRK3-AS1, COQ4, PSEN2, MIR100HG, HIP1R, ZNF292, STAG2, AC079313.2, AC009961.1,
ENSG00000267676, CYP26C1, ENSG00000276496, RNF38, SLC7A10, THEM4, AC079305.1, SPRYD7, GSTP1, FGF20, HVCN1, ING3, AC004908.2, VAT1, PTGDS, CAMK2N1, AC079834.2, RPS15, ALG1L9P, ENSG00000223723, NDUFS3, ENSG00000276538, AP000763.4, SVIL, BTBD7,
MAGEF1, LAMA5, ENSG00000235636, SCARNA13, GRIA3, SFXN4, TMC7, AC079447.1, SLC40A1, NFATC4, SIRT1, LINC02614, KANK3, LRRC8C, AK5, PEX16, INSR, MDM2, LEPROT, ENSG00000243024, HECW2, KCNIP2, MIR5708, ATG12, ADGRL2,
GFRA2, GAP43, DOCK10, CSNK1G3, IRX6, LRP6, TSGA10, EBF2, CTIF, OSBPL6, AC007405.3, TOMM40, MFSD6, TRIQK, PPP5D1P, WDR73, CP, ENSG00000159712, ZSCAN32, ANK1, HERC2, SSB, DLG3, ENSG00000277142, MRPL48,
RIPK2, ATG10, TGFBR1, HOXB7, HCP5, RANBP17, TIPE3, KBTBD4, USP44, HCFC2, PCDH1, H3C12, DARS1-AS1, THUMPD1, ME3, LPAR3, ENSG00000245385, TEX9, GREB1, PRANCR, FAM110B, FREM1, BTNL9, INHBB, RPS19,
RUFY2, RPL29, KLHDC1, FOXD2, CRYL1, ENSG00000271727, PAIP1, SAMD4A, EFCAB7, FBH1, EGLN2, LY6K, EIF3B, TIAM1, PDAP1, ZFTRAF1, SLC25A51, C14orf93, RALB, RC3H2, CD177, KLF7, AC004160.1, DCPH1, MIR5091,
FBXO34, ZNF775, MIR3193, F10-AS1, CSPG4, MED17, WNT6, PNRC1, LINC00336, GALNS, ST8SIA5, ESPNL, ENSG00000279393, KTN1-AS1, PDXDC2P, ENSG00000111780, AC106789.1, ENSG00000235151, HMGA2, SHROOM3, LYSMD1, ROMO1, MEX3C, ITFG2, REEP3,
PBRM1, DNM1, NPY2R, OSBPL9, USP3, ENSG00000260729, LINC02482, LOC403312, ENSG00000227398, RP9, NBPF12, CNTNAP2, EEPD1, TOB1, TIMP2, ZFAND3-DT, ADCY6-DT, NLRP10, ZNF778, REEP1, HADHB, SMARCD2, WNT11, TMEM108, ZNF536,
TDP1, ENSG00000239944, YTHDF1, SMPDL3A, NRN1, ENSG00000228323, LINC01460, AGBL3, PCDH20, DIAPH2, ENSG00000225774, DAG1, EHD3, DTX1, PPP1R26, CYP26B1, IMMP2L, ENSG00000248275, LTAP1, ZNF32, AIFM2, TLE2, CSH2, FAM241B, KBTBD11-AS1,
ENSG00000263063, SYT14, SKAP1, HMGN1, AUTS2, LRBA, DKK1, NUP210, ZNF821, ENSG00000236153, TK2, RN7SL160P, AP1S3, SLC35F1, EPHA6, HACL2, LINC01852, ENSG00000233246, PHF21B, ENSG00000263958, ENSG00000241067, GPATCH2L, RPL10AP3, PICART1, PPA2,
AC010997.3, IGSF3, FOXRED1, ENSG00000225864, AC135388.1, MCMBP, SMPD2, RCOR1, AIMP2, KCNH7, QSER1, THEM6, NOL6, RNF19A, GAREM2, PUDP, ARMH3, FOXC2, NANS, MDGA1, RAB11FIP4, NAA25, ENSG00000226314, MSL1, NR4A3,
HOXA1, IST1, ENSG00000283619, HS3ST1, ENSG00000197445, METTL24, LINC00473, RBMS1, JADE2, ANKS1B, SNAP47, ATAD3B, CDC42BPA, PHAF1, FKBP11, TENT2, NLGN2, GLI2, ERRFI1, RPP40, NADK2, LITAF, ACAD10, VSNL1, AR,
AC105105.3, ENSG00000180172, PRR4, CNNM3, MINAR1, LRRC14, AC010980.1, KHDC1, SPRY2, FANCE, CFAP97, ENSG00000272139, WAPL-DT, THUMPD3, FOXN4, RPS2P31, ERLEC1, PAQR3, SOX8, ATR, TFDP2, TJP1, GSTK1, TET1, GPD1L,
ACD, ENSG00000255966, PBK, ZNF316, INA, MRPL58, GORAB-AS1, SMG1P1, WDHD1, MIR203B, ENSG00000273784, FBXO10, ENSG00000214646, PSMC3, AL445645.1, FGF9, AP001432.1, DTWD1, RMND1, LINC00937, GEN1, CACNA1D, LINC01391, AVPR1B-DT, BARX1,
ENSG00000267321, DNAAF6, LHFPL6, MIR4783, SCG5-AS1, ENSG00000265028, PRELID3A, HOXA11, TLE3, FOXB2, FAM219B, RNF166, KBTBD2, CSTPP1, OGA, NTSR2, FEZF2, ATP2A3, RNU5A-8P, RHOH, PLLP, GATA3-AS1, MAGI2, OPRD1, ENSG00000213888,
NEDD8-MDP1, ATP9A, PPOX, CEP57L1, AC018730.1, ANKRD27, GXYLT2, MORN1, NCR3LG1, MCRIP2, NCAM1-AS2, ZNF780A, HEBP2, ENSG00000277511, DAPK1, LYAR, GADD45B, HDAC9, AC110769.2, TMCC1, DEAF1, LETM1, AC093010.2, CAMK4, SRRM2-AS1,
SSPN, ZFR2, LINC02464, LIFR, KCNMB4, ADCK2, AFF4, ATP8A2, CIP2A, DTWD2, ENSG00000229068, ZNF251, SBNO2, RRAGD, GUCY1A1, POLR2L, MACROD1, C1RL, PCDHAC2, VILL, HNRNPU, PTENP1, SCAND3, TBXAS1, BTBD6,
HES6, RNF44, CREB3L2, SHISA9, CNR1, TENT4A, PRTG, ADRA2B, NIN, ENSG00000255330, PPP4R3A, VPS37C, FHL2, LINC02947, CRABP2, VARS2, AL359182.1, ANKRD34C-AS1, MAPKAPK5, EMX1, NFATC2, FUT6, TOM1L1, YIPF4, CMTM8,
RNU6-1272P, ENSG00000245526, ENSG00000269388, NTNG2, FRS2, RBM4, SMAD2, SH2D4A, ARHGAP23, CACNA1A, BRME1, OXR1, RFK, PTBP3, ENSG00000230438, KIT, PLXNC1, ID2-AS1, S1PR5, DOCK7-DT, CEPT1, BCAS4, PRKAR1A, LINC02179, ARRB1,
MYH9, ENSG00000259280, ENSG00000283010, ENSG00000249249, GABRB3, GZF1, CD3D, ENSG00000115239, FER1L4, AHSA2P, GGCX, CRIP2, NPHP4, PDE8A, NAB1, LINC01504, TRAFD1, TRMT2A, AKAP8, NDUFAF3, ENSG00000251405, RAB9A, TTBK1, GGNBP2, TSSC4,
PDGFRA, MAPK3, VPS16, ENSG00000274269, ENSG00000279992, NRXN1-DT, ACTB, RNF207, CHD3, ENSG00000277542, UBXN4, NABP1, CADM3, CPEB1-AS1, B4GALT3, ING5, LINC01336, MYL12B, CCAR2, ENSG00000244627, NEU1, OTX2, LBR, CFAP97D2, ACVR1C,
MROH1, RPL21P122, ENSG00000230910, ENSG00000231566, RNF32, ENSG00000260742, SMTN, PRKAB2, P2RX2, ENSG00000186047, MTRF1L, DCP2, ENSG00000225264, AC008808.1, NGDN, TNS2-AS1, EPB41, ANKRD36, NEAT1, KLHL21, STK38L, KCTD1, MARCHF3, CEACAM1, C5orf24,
COQ8A, BCAT2, CCDC126, PAG1, RNF7, CACNB1, MIR4458HG, DCAF17, RARA, RPL24, EEF1D, TNFAIP2, DIDO1, SFMBT2, CXXC4, MSL3, POLD3, ARMH4, SDE2, GTF2A1, PTPRD-DT, PSMG2, ANKRD11, NOVA1-DT, GSR,
CERK, FAM133B, AC017100.1, ENSG00000280426, CUX1, ITGA3, MBP, C7orf25, FOXK2, WARS1, ANKAR, MIR762HG, NPAS2, PAK4, FHL1P1, SPTAN1, HOXD10, RS1, DACT3-AS1, CBX4, MIR148A, MOSPD1, MACC1-OT1, POLR2F-AS1, CHN2,
NFE2L2, SETD1A, UBE3A, BRI3, ENSG00000166848, PIGB, ENSG00000283590, TBR1, LOC101929609, H3C11, GLUL, LINC02454, MARCHF8, UTRN, QSOX1, AC093620.1, PTK7, ENO2, ZNF740, MEAF6, MBTD1, STK24, DLK2, ANAPC10, HDHD2,
GNAS, TRPM6, MARCHF11, MECOM, HAPLN4, C17orf58, DPYSL2, SOX6, MT1H, ENSG00000234177, SCAMP1, ENSG00000272273, ENSG00000228082, MPST, SDF4, USP22, CERS6, SLC22A23, ENSG00000259923, MAPRE3, PIAS3, LINC00567, FAM91A1, RBBP8, NFS1,
THSD7B, CHCHD6, PARD6B, CCDC122, PRSS27, SGMS2, DUSP15, AC007637.1, LINC02372, ENSG00000266537, TRADD, LOC105374796, ENSG00000225173, RRAS2, ANKRA2, ADAMTS14, MTCO3P41, RAP2C-AS1, RER1, ZNF619, FZD8, TMED3, GLIS3, C1QL2, TYMS,
MID1IP1, ZSCAN12, ERLIN1, ENSG00000236514, RNU6-9, ENSG00000245281, MKNK1, PANK3, TRNT1, ENSG00000151611, KLK12, MMGT1, LINC00629, MRTFB, GDPGP1, ORC2, SHOX2, SHISA3, BIRC5, ENSG00000225727, FAM131B, ANKRD54, PPP2R2D, SKP2, ANK2,
LINC01503, PHRF1, PRDX1, PELI1, TMEM74B, TMEM171, DISC1, ENSG00000239911, CXCL12, HOXB-AS1, ENSG00000200084, RPS6KA2, PAK1, LINC00960, MLH1, KIF3A, RALA, ENSG00000243766, RPL26L1-AS1, DPY19L2P3, CIBAR1, EMG1-1, AC078802.1, C1S, LASP1,
ASAH2B, ATOSA, ENSG00000281566, AMPD2, CAMKV, ENSG00000237980, DUSP6, HHIP, RMP64, GLB1L3, SYN2, GALE, FIGN, CHST6, CBY3, RPS17P6, TEFM, CIB1, PPFIA2, SNORD60, YIPF3, AC112495.1, MAML1, ZNF620, ZFAND5,
CLK2, RPL18AP6, PTPRM, PPP2R5C, Metazoa_SRP, STN1, SHH, SKIL, ZNF24, IGFL4, ENSG00000244036, ZNF594-DT, NUB1, DNAJB11, AC068580.1, LINC01779, RNU7-88P, WDR26, CDH2, TAF1D, TRIB2, PTMA, ZC3HAV1L, NSUN3, ISY1-RAB43,
HNRNPA2B1, NDUFB1, SUCNR1, RFXAP, RAB26, INO80C, MXI1, TBC1D32, AATF, KCTD15, TMEM260, OR8X1P, RASIP1, AGK, HESX1, ATF7IP, GNAL, RNF144A, WDR7, ENSG00000279781, PGP, KCTD14, AC002456.1, IL18R1, POLR1G,
SSC5D, RASSF8, ENSG00000235501, NDUFC2-KCTD14, GABRP, VAMP4, KCNMA1-AS1, MEGF10, CAMK2G, UNC93B1, STEAP1, GCM2, VEGFB, CTDSPL2, ANP32A, SDHAP1, SLC11A2, MGAT4B, ARHGAP25, ENSG00000233871, DAGLA, SYT2, CXADR, UBE3D, FUNDC2,
HAGLR, H2BC11, MPPED2, ACADM, STS, ATP8B1, RREB1, ENSG00000229666, FBXO25, ZBTB35, CD70, NTF3, OSR2, USP45, BASP1, RNF25, ENSG00000272562, CDH10, NUP98, CCDC88B, PBX3, MARK4, ENSG00000225978, CNN3, PERP,
COA1, AFF4-DT, ENSG00000277563, CPEB1, LGALS8, KDM5C, TACC1, PGM5, GABRB2, PELO-AS1, B3GNT5, ENSG00000276784, SMIM20, COL8A1, ZNF747-DT, TBC1D8-AS1, COMMD6, LINC01600, LINC03126, RASAL2, ENSG00000262302, C11orf87, HTR7P1, SDHAP3, AL135905.1,
RAP1A, ERLIN2, AL355483.1, CDKN1B, NRP1, MANSC1, HTRA1, CDR2, TMEM135, LEMD1, COX15, LINC01569, EMB, PTPA, LHX5, LOC100419928, SEMA4C, ALAS1, KLHL42, VMA22, RANGAP1, DAB1, SYT12, NAE1, ENSG00000276087,
GDF10, H2AC6, ENSG00000259867, KCNQ1-AS1, ANXA4, FOXD3-AS1, SCYL1, RGS12, MAP2K4, ENSG00000239552, SPIDR, PIGBOS1, LRAT, AC011815.2, PLAC9, CANX, ARFGEF1-DT, HHIP-AS1, AC005786.2, RIMKLA, ZNF407-AS1, ENSG00000255916, TTLL9, GPRC5A, LINGO1,
SBDSP1, C2CD4A, ENSG00000261832, AC026202.3, CNTNAP3B, RGS10, MICAL1, JPH3, HTR7, R3HDM2, ARFGAP2, MBNL3, ENSG00000278334, AFF3, SDC2, MTERF3, RCAN1, ESRRB, LEPR, AL022313.2, NEU2, C8orf82, MON1B, AC136475.3, TRBJ2-4,
ENSG00000273129, CABYR, LINC01356, ZNF280D, AC008115.1, FRMD4B, TBCD, CTR9, UNC119B, MYO5C, ST6GALNAC4P1, MAPKAPK5-AS1, TSR3, STMN3, AC003101.2, MYH14, FAXC, AACS, DHRS4-AS1, LSM8, PELI2, WWTR1, PLD5, ENSG00000226659, CLUH,
DMXL2, NFASC, FERMT2, TMEM106B, POU3F1, LINC00327, TARS2, PPIL6, AQP11, VLDLR-AS1, IL1RAPL1, ESRRG, PACRGL, SYMPK, TWSG1-DT, MYH9-DT, ABCG2, DLD, RIC3-DT, TMPRSS12, BCL7A, MTF1, ENSG00000258186, ZBTB42, LINC03146,
RASSF3-AS1, PFN4, SOS1, KIF1C, EIF2AK4, DENND4C, RASGEF1B, PGAM1P5, KIZ, AL162412.1, UBTF, TNFAIP3, DGCR8, RAPGEF2, MLLT6, RNF103, GSK3B, MIR378D2HG, ACBD4, GLYATL1, ENSG00000260148, NR3C1, KCTD18, CFAP99, AC026191.1,
CSNK1E
